Transcription factor: CBX8 (chromobox 8)
Species: Homo sapiens
Database: TransmiR v3, literature

Activated microRNAs (1):
- hsa-mir-365a: Bel-7402, ChIP, Luciferase reporter assay; PMID 29066512
